Organism: Homo sapiens
Source: ChEA3 tissue library, innate immunity
Content: genes co-expressed with the factor in samples of this tissue

Co-expressed genes (300):
GTF2IRD2, GPALPP1, C17orf75, LRIG2, ZNF347, TRAPPC2, ZNF568, YIPF4, ZNF8, RNFT2, GABPB2, ZNF253, TNRC6B, SPATS2, ZNF793, ZBTB8A, ZNF383, ZNF37BP, SENP7, ZNF544, METTL2B, ZNF320, ZNF426, ZNF611, ZNF788P,
SPIRE2, ZNF785, TMEM68, METTL6, ZRANB3, ZNF891, MBD5, FAM227A, XPNPEP3, ZNF844, EFHC1, ODF2L, GTF2IRD2B, ZNF850, KIAA0586, DMD, DISP2, CEP112, MRPL42, WDR31, AGO3, OCLN, ZNF329, ZNF439, RPAIN,
HAUS3, MORN3, RAB3IP, LCLAT1, ZNF273, ORC4, ZNF675, ZNF490, SLFN12L, ZNF829, TCEANC2, LRRC57, ZNF431, TLCD2, CCDC90B, DACT3, ZNF506, ZFP82, PLEKHH2, TRMT9B, CCDC30, SCAI, C15orf40, DNAL1, ZBTB35,
SEPTIN7P2, PAAF1, C2orf81, TRIM73, ZNF471, LRTOMT, MIGA1, FAM76A, SVOP, USP33, ZNF667, NME7, ZNF283, IFT22, TYRO3, ZNF264, ZNF555, ZNF121, ZNF791, RUFY2, SLC35E3, FTO, PATJ, CDKAL1, PLPP2,
DFFA, SMIM8, ZNF556, THUMPD1, C12orf76, TTPAL, UBXN2A, ZNF529, ARID4B, CA14, CDKL5, RASEF, CFAP54, PUS7L, UBE2Q2P1, SLC16A4, NUP43, ZNF419, CSPG4P12, TAF8, CACNA1A, AK9, ELP2, GHR, MCF2L2,
ZNF527, SMU1, TMEM67, ZNF714, TVP23C, KPNA5, CRYZL1, ZNF738, TTC17, PDE4C, MANSC1, RIMS2, NANOG, RO60, CSTPP1, ZNF765, ATP10B, TUT4, ZNF493, RP11-111M22.2, EML6, SLC71A3P, ORC2, TFDP2, ABHD18,
FBXO22, STAG3L5P, PCDH11X, LINC02210, HINFP, GJC1, ZNF587, MTRFR, CA5B, CHAF1B, ZBTB8B, ZSCAN30, CSPP1, CATSPERG, ZFP14, SLC25A16, ZNF440, ZNF665, GTF2H2, ZNF605, ZNF554, ASB3, DMAC2L, CROCCP3, ZNF790,
OPRD1, FAM228B, AC025335.1, ICE2, AFG2A, ZNF677, TBC1D32, SREK1, PPP2R5C, PAN3, PKD1L2, PCDHA4, TMEM145, MMS22L, DBT, ZNF549, NOPCHAP1, FAM161A, RBBP4, RPGRIP1L, ZNF442, ZNG1E, ARL17B, CCDC180, CYB5R5,
FAM221A, CA5A, MPLKIP, PAFAH1B2, ZNF814, BRWD1, NCBP3, BDP1, DNASE1, FGF13, TRIM72, MTO1, USP49, PTGES3L, INTU, CNKSR3, THAP5, FUBP1, NOS1, SSBP2, ZNF101, NMNAT1, SMAD2, RP3-449O17.1, CBFA2T2,
SRGAP2B, DPPA4, FOXP1, GNB5, ZNF445, TSHZ2, MIPOL1, NEMF, IZUMO2, ZNF583, TMEM45A, AMN1, SPINK9, CPT1C, FBXL2, RPAP2, ADAMTSL3, ANGEL2, NUGGC, ZNF724, HOOK2, ZNF70, CSMD3, RFC1, PRDM5,
RP11-307A17.2, DDX25, C3orf70, CDH18, BBX, ZNG1C, TARS3, TMEM116, ZNF397, ZNF660, ZNF91, KLRD1, INMT, SLC27A5, SLC37A3, TADA2A, ASCC1, RPS6KA5, TSSC2, MED28, ING5, ZNF486, FLVCR1, C9orf78, ZNF451,
ZNF562, ANKRD36C, AACS, KNOP1, POLB, ABRAXAS1, SLC29A4, LCTL, RP11-75L1.2, ZNF483, TMEM182, RP11-722G7.1, ANKRD36, TTF1, FBXL20, NOL9, GSDMB, MTF2, SLC35D4, STMND1, ZNF519, RIC3, MSH5, ACTR3B, ASTN2

Transcription factor: ZNF766 (zinc finger protein 766)
